Disease: sclerosteosis 2
Species: Rattus norvegicus
Database: Alliance of Genome Resources disease annotations
Description: A sclerosteosis that has material basis in heterozygous or homozygous mutation in the LRP4 gene on chromosome 11p11.
Identifier: DOID:0060757
Synonyms: SOST2
Parent terms: is a autosomal dominant disease; is a autosomal recessive disease; is a sclerosteosis
Evidence codes: IEA electronic annotation

Associated genes (1):
- Lrp4 (LDL receptor related protein 4): implicated via orthology, IEA based on LRP4 (Hsa), Lrp4 (Mmu)
